Organism: Homo sapiens
Source: TFLink, small- and large-scale evidence (part 1 of 2)

Targets (7140):
AAAS, AADAT, AAMDC, AAR2, AARS1, AARS2, AARSD1, AASDHPPT, AASS, ABCA1, ABCA5, ABCA7, ABCB10, ABCB7, ABCB8, ABCB9, ABCC10, ABCC3, ABCC5, ABCC8, ABCD2, ABCD3, ABCG1, ABCG2, ABHD11,
ABHD12, ABHD2, ABHD5, ABHD8, ABI1, ABITRAM, ABL1, ABL2, ABLIM1, ABR, ABT1, ABTB1, ABTB2, ABTB3, ACAA1, ACACB, ACAD10, ACAD8, ACAD9, ACADS, ACADSB, ACAP3, ACBD3, ACBD4, ACBD5,
ACBD6, ACBD7, ACE, ACER3, ACIN1, ACKR2, ACKR3, ACLY, ACOT12, ACOT13, ACOT2, ACOT7, ACOT8, ACOT9, ACOX3, ACP2, ACP6, ACSF3, ACSL6, ACSS2, ACSS3, ACTB, ACTL6A, ACTN1, ACTN4,
ACTR10, ACTR1A, ACTR2, ACTR3C, ACTR6, ACVR1, ACVR1B, ACVR1C, ACY3, ACYP1, ACYP2, ADA, ADA2, ADAM10, ADAM22, ADAM28, ADAM29, ADAM8, ADAMTS1, ADAMTS10, ADAMTS15, ADAMTS17, ADAMTS19, ADAMTS3, ADAMTS5,
ADAMTS6, ADAMTSL2, ADAMTSL5, ADAP2, ADAR, ADARB2, ADAT2, ADAT3, ADCK1, ADCK5, ADCY1, ADCY4, ADCY6, ADCY7, ADCY8, ADCY9, ADD3, ADGRB1, ADGRB3, ADGRF3, ADGRG1, ADGRG6, ADGRG7, ADGRL1, ADGRL2,
ADGRL3, ADGRV1, ADH1A, ADH1B, ADH1C, ADHFE1, ADIPOR2, ADIRF, ADK, ADM, ADNP, ADO, ADORA1, ADORA2A, ADPRH, ADPRS, ADRA1D, ADRM1, ADSL, ADSS2, AEBP2, AFF1, AFG2A, AFG2B, AFMID,
AFP, AGA, AGAP1, AGAP2, AGAP3, AGBL5, AGFG1, AGFG2, AGK, AGO3, AGO4, AGPAT3, AGPAT5, AGR3, AGRN, AGTPBP1, AGTR1, AHCTF1, AHCY, AHCYL1, AHI1, AHNAK2, AHR, AHSA1, AIDA,
AIFM2, AIG1, AIMP1, AIP, AIRIM, AJUBA, AK1, AK2, AK4, AK9, AKAIN1, AKAP1, AKAP11, AKAP12, AKAP13, AKAP3, AKAP5, AKAP7, AKAP8, AKAP8L, AKAP9, AKIP1, AKIRIN1, AKR1D1, AKT1,
AKT1S1, AKT2, AKT3, AKTIP, ALAD, ALDH1A2, ALDH1L1, ALDH3A2, ALDH4A1, ALDH6A1, ALDH7A1, ALDH9A1, ALDOA, ALG1, ALG10, ALG10B, ALG11, ALG13, ALG14, ALG3, ALG5, ALG8, ALG9, ALKBH2, ALKBH3,
ALKBH5, ALKBH8, ALLC, ALOXE3, ALPK2, ALS2, AMBP, AMBRA1, AMD1, AMDHD1, AMDHD2, AMHR2, AMN1, AMOTL1, AMPD2, AMPD3, ANAPC1, ANAPC13, ANAPC15, ANAPC2, ANAPC4, ANAPC5, ANAPC7, ANG, ANGEL1,
ANGEL2, ANGPT2, ANGPTL1, ANGPTL8, ANK1, ANK2, ANK3, ANKDD1B, ANKEF1, ANKHD1, ANKHD1-EIF4EBP3, ANKMY1, ANKMY2, ANKRA2, ANKRD1, ANKRD10, ANKRD11, ANKRD13A, ANKRD13C, ANKRD13C-DT, ANKRD13D, ANKRD16, ANKRD17, ANKRD18A, ANKRD18B,
ANKRD26, ANKRD28, ANKRD36C, ANKRD40, ANKRD46, ANKRD49, ANKRD50, ANKRD52, ANKRD54, ANKRD65, ANKRD9, ANKS1B, ANKS3, ANO1, ANO10, ANO4, ANO6, ANO7, ANP32A, ANP32E, ANPEP, ANTKMT, ANTXR2, ANXA2, ANXA6,
ANXA7, AOPEP, AP1G1, AP1M1, AP2A1, AP2A2, AP2B1, AP3B1, AP3B2, AP3M1, AP3M2, AP3S1, AP3S2, AP4B1, AP4M1, AP4S1, AP5Z1, APBA2, APBB1, APBB1IP, APBB2, APBB3, APC2, APEH, APELA,
APEX1, APH1A, APH1B, API5, APIP, APLP2, APOA1, APOA2, APOBEC4, APOL2, APOLD1, APOM, APTX, AQP10, AQP2, AQP7, ARAP1, ARB2A, AREG, ARF1, ARF3, ARF4, ARFGEF1, ARFGEF2, ARFIP1,
ARFIP2, ARFRP1, ARHGAP1, ARHGAP12, ARHGAP18, ARHGAP19, ARHGAP22, ARHGAP24, ARHGAP26, ARHGAP27, ARHGAP29, ARHGAP31, ARHGAP32, ARHGAP44, ARHGAP5, ARHGAP6, ARHGEF1, ARHGEF10L, ARHGEF12, ARHGEF16, ARHGEF18, ARHGEF2, ARHGEF28, ARHGEF3, ARHGEF38,
ARHGEF39, ARHGEF4, ARHGEF40, ARHGEF7, ARID1A, ARID2, ARID3A, ARID4B, ARID5A, ARID5B, ARIH1, ARK2C, ARL1, ARL11, ARL14, ARL14EP, ARL16, ARL2, ARL2-SNX15, ARL3, ARL4A, ARL4C, ARL4D, ARL5B, ARL6IP1,
ARL6IP4, ARL6IP5, ARL6IP6, ARL8B, ARMC7, ARMC8, ARMCX1, ARMH1, ARMH3, ARMH4, ARNT, ARNT2, ARPC3, ARPC4, ARPC4-TTLL3, ARPC5, ARPC5L, ARPP19, ARRB2, ARRDC1, ARRDC2, ARRDC3, ARRDC4, ARSD, ARSG,
ARSK, ART4, ARTN, ARV1, ASAH1, ASAH2B, ASAP2, ASAP3, ASB1, ASB7, ASB8, ASCC1, ASCC2, ASCC3, ASF1B, ASGR1, ASH1L, ASIC1, ASIC4, ASMTL, ASNS, ASPH, ASPHD1, ASPHD2, ASPM,
ASTE1, ASTN2, ASXL1, ASXL3, ATAD3A, ATAD3B, ATF1, ATF2, ATF3, ATF5, ATF6, ATF6B, ATF7, ATF7-NPFF, ATF7IP, ATG10, ATG101, ATG12, ATG13, ATG16L2, ATG2A, ATG3, ATG4B, ATG4C, ATG7,
ATL1, ATL2, ATL3, ATM, ATMIN, ATOH1, ATOSA, ATOSB, ATP11B, ATP13A1, ATP13A3, ATP13A4, ATP1A1, ATP23, ATP2A2, ATP2B1, ATP2C1, ATP5F1B, ATP5F1C, ATP5F1EP2, ATP5IF1, ATP5MC1, ATP5MC2, ATP5MC3, ATP5MJ,
ATP5MK, ATP5PB, ATP5PD, ATP6V0A1, ATP6V0C, ATP6V0D2, ATP6V0E2, ATP6V1A, ATP6V1B1, ATP6V1D, ATP6V1G1, ATP6V1G2, ATP6V1G2-DDX39B, ATP6V1H, ATP7A, ATP7B, ATP8B2, ATPAF1, ATPAF2, ATXN10, ATXN2, ATXN2L, ATXN3, ATXN7L3, ATXN7L3B,
AURKAIP1, AUTS2, AVPI1, AXIN1, AXIN2, AZI2, B2M, B3GALNT1, B3GALNT2, B3GALT2, B3GALT5, B3GALT6, B3GAT3, B3GLCT, B3GNT5, B4GALNT1, B4GALT3, B4GALT5, B4GALT6, B4GALT7, B4GAT1, B9D2, BABAM2, BACE1, BACH1,
BACH2, BAD, BAG2, BAG6, BAHCC1, BAIAP2, BAIAP3, BAMBI, BANF1, BANP, BAP1, BARHL1, BARX2, BASP1, BATF2, BATF3, BAX, BAZ1B, BAZ2A, BAZ2B, BBIP1, BBOF1, BBOX1, BBS1, BBS2,
BBS7, BBS9, BBX, BCAM, BCAP29, BCAR1, BCAR3, BCAS2, BCAS3, BCAT1, BCCIP, BCDIN3D, BCL10, BCL11A, BCL2L1, BCL2L15, BCL2L2, BCL6, BCL6B, BCL7B, BCL9, BCLAF1, BCO2, BCOR, BCR,
BCS1L, BDH1, BDKRB2, BDNF, BEGAIN, BEND3, BEND4, BEND6, BEST1, BEST3, BEST4, BET1, BET1L, BEX4, BEX5, BFAR, BFSP1, BHLHE41, BICD1, BICDL1, BICRA, BICRAL, BIN1, BIRC2, BIRC3,
BIRC5, BKGD, BLCAP, BLMH, BLOC1S1, BLOC1S2, BLOC1S6, BLTP3A, BLTP3B, BLZF1, BMAL1, BMERB1, BMF, BMI1, BMP1, BMPR1A, BMPR1B, BMS1, BNIP1, BNIP3, BNIP3L, BOC, BOD1, BOLA1, BORCS5,
BORCS7, BORCS7-ASMT, BORCS8, BPGM, BPNT1, BPNT2, BRAP, BRCA1, BRD10, BRD2, BRD3, BRD3OS, BRF1, BRI3, BRI3BP, BRINP2, BRINP3, BRIP1, BRMS1, BRMS1L, BRPF1, BRPF3, BRSK2, BRWD1, BSDC1,
BSG, BTBD10, BTBD18, BTBD19, BTBD6, BTBD8, BTG1, BTN3A2, BTNL8, BTRC, BUB3, BUD13, BUD23, BYSL, BZW1, BZW2, C10orf143, C10orf53, C10orf67, C11orf65, C11orf68, C11orf71, C11orf91, C11orf96, C11orf97,
C11orf98, C12orf43, C12orf57, C12orf60, C12orf76, C14orf119, C14orf132, C15orf61, C17orf100, C17orf113, C17orf75, C18orf32, C19orf25, C19orf48P, C1orf105, C1orf116, C1orf159, C1orf174, C1orf185, C1orf21, C1orf210, C1orf232, C1orf50, C1orf52, C1orf53,
C1orf56, C1orf74, C1QL1, C1QTNF6, C1R, C1S, C20orf204, C20orf96, C21orf58, C21orf91, C22orf39, C2CD2L, C2CD3, C2CD5, C2orf15, C2orf76, C2orf80, C3orf38, C3orf52, C3orf80, C3orf86P, C4orf33, C4orf36, C4orf46, C5orf15,
C5orf22, C5orf67, C6orf120, C6orf141, C8A, C8B, C8G, C8orf33, C8orf34, C8orf88, C9orf72, CA11, CA12, CA14, CA9, CAB39, CAB39L, CABIN1, CACFD1, CACHD1, CACNA1A, CACNA1E, CACNA1S, CACNA2D4, CACNB2,
CACNG3, CACTIN, CACUL1, CACYBP, CADM1, CADM2, CADPS, CADPS2, CAGE1, CALB2, CALCA, CALCOCO1, CALCR, CALD1, CALM1, CALM2, CALM3, CALML4, CALR, CAMK1G, CAMK2D, CAMK2N1, CAMKMT, CAMLG, CAMSAP1,
CAMSAP2, CAMTA1, CAMTA2, CAND1, CANX, CAP1, CAPN1, CAPN12, CAPN14, CAPN15, CAPN7, CAPNS1, CAPRIN2, CAPS2, CAPZA2, CARD6, CARD8, CARM1, CARMIL3, CARNMT1, CARS2, CASD1, CASKIN2, CASP2, CASP7,
CASP9, CAST, CASZ1, CATSPERD, CATSPERE, CBFA2T2, CBLB, CBLIF, CBLN2, CBR3, CBR4, CBX5, CBX6, CBX8, CBY1, CC2D1B, CCAR1, CCAR2, CCDC102A, CCDC106, CCDC110, CCDC12, CCDC124, CCDC13, CCDC14,
CCDC141, CCDC142, CCDC146, CCDC163, CCDC167, CCDC169, CCDC171, CCDC174, CCDC18, CCDC181, CCDC184, CCDC191, CCDC192, CCDC198, CCDC28A, CCDC28B, CCDC3, CCDC30, CCDC38, CCDC47, CCDC50, CCDC51, CCDC59, CCDC6, CCDC60,
CCDC61, CCDC62, CCDC63, CCDC68, CCDC69, CCDC7, CCDC74A, CCDC77, CCDC83, CCDC85B, CCDC85C, CCDC86, CCDC87, CCDC88A, CCDC89, CCDC9, CCDC90B, CCDC92, CCDC97, CCHCR1, CCKBR, CCL24, CCN1, CCN2, CCNC,
CCND1, CCND3, CCNDBP1, CCNF, CCNG1, CCNG2, CCNJ, CCNK, CCNL2, CCNO, CCNT1, CCNYL1, CCP110, CCPG1, CCR5, CCSER2, CCT2, CCT3, CCT6B, CCT8, CCZ1B, CD109, CD163L1, CD164, CD177,
CD24, CD247, CD276, CD2AP, CD2BP2, CD320, CD46, CD55, CD63, CD72, CD81, CD82, CD9, CDADC1, CDC123, CDC14A, CDC16, CDC20, CDC23, CDC25A, CDC25B, CDC26, CDC27, CDC40, CDC42,
CDC42EP3, CDC42EP4, CDC42EP5, CDC42SE1, CDC45, CDC50A, CDC50B, CDC7, CDC73, CDCA2, CDCA3, CDCA5, CDCA7L, CDCA8, CDH10, CDH12, CDH17, CDH18, CDH2, CDH20, CDH23, CDH24, CDH26, CDH5, CDH7,
CDHR1, CDHR2, CDHR3, CDIPT, CDK1, CDK11A, CDK11B, CDK12, CDK14, CDK16, CDK17, CDK19, CDK2, CDK2AP1, CDK2AP2, CDK4, CDK5RAP2, CDK5RAP3, CDK6, CDK7, CDK9, CDKAL1, CDKL2, CDKL3, CDKN1A,
CDKN2A, CDKN2AIP, CDKN2B, CDKN2C, CDKN2D, CDKN3, CDRT4, CDS2, CDV3, CDYL, CEACAM1, CEBPA, CEBPB, CEBPZ, CELA2B, CELF2, CELF3, CELF4, CELF6, CELSR1, CELSR3, CEMP1, CENATAC, CENPA, CENPC,
CENPF, CENPI, CENPK, CENPL, CENPO, CENPQ, CENPS, CENPS-CORT, CENPT, CENPU, CENPX, CEP104, CEP112, CEP120, CEP126, CEP128, CEP135, CEP152, CEP162, CEP170, CEP20, CEP290, CEP295, CEP295NL, CEP350,
CEP44, CEP70, CEP76, CEP78, CEP83, CEP85, CEP95, CEP97, CEPT1, CER1, CERS2, CERS5, CES1, CETN2, CETN3, CFAP107, CFAP126, CFAP161, CFAP184, CFAP20, CFAP221, CFAP251, CFAP263, CFAP276, CFAP299,
CFAP36, CFAP44, CFAP45, CFAP54, CFAP58, CFAP68, CFAP69, CFAP73, CFAP90, CFAP91, CFAP92, CFAP97, CFDP1, CFL1, CGB7, CGGBP1, CGN, CGNL1, CGREF1, CHCHD2, CHCHD3, CHCHD4, CHCHD5, CHCHD6, CHCT1,
CHD1, CHD1L, CHD4, CHD6, CHD7, CHD8, CHD9, CHERP, CHFR, CHIC2, CHID1, CHKA, CHKB, CHKB-CPT1B, CHL1, CHLSN, CHM, CHML, CHMP3, CHMP4B, CHMP5, CHMP6, CHMP7, CHN1, CHN2,
CHODL, CHPF, CHPT1, CHRM5, CHRNA10, CHRNA7, CHST11, CHST12, CHST2, CHST6, CHST9, CHSY1, CHTF18, CHTF8, CHTOP, CHUK, CIAO1, CIAO3, CIART, CIB1, CIB2, CIBAR1, CIC, CIMIP4, CIMIP5,
CIP2A, CIPC, CIRBP, CIRSR, CISD1, CISH, CIT, CITED2, CITED4, CKAP4, CKB, CKLF, CKLF-CMTM1, CKS1B, CLASP2, CLCA1, CLCC1, CLCF1, CLCN3, CLCN5, CLCN6, CLDN14, CLDN15, CLDN25, CLDN3,
CLDN4, CLDN7, CLEC10A, CLEC16A, CLEC20A, CLEC6A, CLIC1, CLIC4, CLIC5, CLINT1, CLIP1, CLK1, CLK4, CLN8, CLNS1A, CLOCK, CLPB, CLPP, CLPSL1, CLSPN, CLSTN1, CLSTN3, CLTB, CLTCL1, CLUH,
CLVS2, CLXN, CMC1, CMPK1, CMPK2, CMTM3, CMTM7, CNBP, CNDP2, CNGA3, CNGB1, CNIH1, CNIH3, CNIH4, CNKSR1, CNN3, CNNM2, CNNM4, CNOT1, CNOT10, CNOT12, CNOT2, CNOT3, CNOT4, CNOT6,
CNOT6L, CNOT7, CNP, CNPPD1, CNPY1, CNPY2, CNR1, CNST, CNTN4, CNTN5, CNTNAP2, CNTNAP5, CNTROB, COA6, COA7, COASY, COBLL1, COG2, COG3, COG8, COL11A1, COL14A1, COL17A1, COL18A1, COL19A1,
COL1A1, COL22A1, COL24A1, COL25A1, COL27A1, COL2A1, COL4A1, COL4A2, COL4A3, COL8A1, COL9A2, COLQ, COMMD2, COMMD6, COMMD9, COMTD1, COP1, COPA, COPB1, COPB2, COPRS, COPS2, COPS4, COPS5, COPS7A,
COPS7B, COPZ1, COQ10A, COQ2, COQ3, COQ4, COQ8A, COQ9, CORO1A, CORO1C, CORO2B, CORO6, COTL1, COX14, COX15, COX16, COX17, COX20, COX4I1, COX5A, COX6A1, COX6B1, COX6C, COX7A2, COX7A2L,
COX8A, COXFA4, COXFA4L2, CPA1, CPA2, CPAMD8, CPAP, CPEB1, CPEB2, CPLANE2, CPLX2, CPM, CPOX, CPSF3, CPSF6, CPT2, CPVL, CPXM1, CRABP2, CRACD, CRACDL, CRADD, CRAMP1, CRAT, CRB2,
CRB3, CRBN, CREB1, CREB3L1, CREB3L2, CREB3L4, CREB5, CREBL2, CREBRF, CREBZF, CREG2, CREM, CRHR2, CRIP1, CRIPAK, CRISPLD2, CRK, CRKL, CRLS1, CRPPA, CRTAM, CRTC2, CRX, CRYBA2, CRYGA,
CRYL1, CRYZ, CRYZL1, CS, CSDC2, CSDE1, CSF2, CSGALNACT2, CSKMT, CSMD1, CSMD2, CSMD3, CSNK1E, CSNK1G1, CSNK1G2, CSNK2A2, CSNK2B, CSPG4, CSPP1, CSRNP2, CSRP2, CST5, CSTF2T, CSTF3, CSTPP1,
CT62, CTBP1, CTDP1, CTDSP1, CTDSP2, CTDSPL, CTH, CTIF, CTNNAL1, CTNNB1, CTNNBIP1, CTNND1, CTNND2, CTNS, CTPS1, CTPS2, CTR9, CTSA, CTSB, CTSD, CTSE, CTSV, CTU1, CTU2, CUEDC1,
CUEDC2, CUL2, CUL4A, CUL9, CUTA, CUX1, CWC15, CWC25, CWF19L1, CWF19L2, CXCL6, CXCR6, CXorf66, CXXC1, CXXC4, CXXC5, CYB561A3, CYB561D2, CYB5A, CYB5D1, CYB5D2, CYB5R1, CYB5R4, CYB5R5, CYBC1,
CYFIP2, CYP1B1, CYP20A1, CYP26A1, CYP26B1, CYP27C1, CYP2A6, CYP2C8, CYP2J2, CYP2R1, CYP2S1, CYP2U1, CYP46A1, CYP4B1, CYP4V2, CYP51A1, CYP8B1, CYREN, CYRIA, CYTH3, CYYR1, DAAM1, DAB1, DAB2, DAB2IP,
DACT1, DAGLB, DALRD3, DAND5, DARS2, DAXX, DAZAP1, DAZAP2, DBF4B, DBI, DBNL, DBP, DBR1, DBT, DCAF1, DCAF11, DCAF15, DCAF6, DCAF8, DCDC2, DCDC2B, DCLK1, DCLK2, DCLRE1A, DCLRE1B,
DCLRE1C, DCP1A, DCP1B, DCPH1, DCTN2, DCTN4, DCTN5, DCTPP1, DCUN1D4, DDA1, DDAH2, DDC, DDHD1, DDHD2, DDI2, DDIT3, DDIT4L, DDN, DDOST, DDR2, DDX10, DDX19B, DDX21, DDX23, DDX25,
DDX39B, DDX42, DDX47, DDX5, DDX50, DDX51, DDX52, DDX54, DDX55, DDX59, DDX6, DEAF1, DECR1, DEDD, DEF6, DENND10, DENND1A, DENND1B, DENND2A, DENND2B, DENND2C, DENND4A, DENND5A, DENND5B, DENR,
DEPDC1, DEPDC1B, DEPDC4, DEPDC7, DEPP1, DERL1, DERL3, DERPC, DESI1, DESI2, DEUP1, DEXI, DFFA, DFFB, DGAT1, DGAT2, DGCR2, DGKA, DGKB, DGKD, DGKG, DGKH, DGKI, DHCR7, DHDDS,
DHDH, DHFR, DHFR2, DHODH, DHRS1, DHRS11, DHRS12, DHRS13, DHRS3, DHRS7, DHRS7B, DHTKD1, DHX15, DHX16, DHX32, DHX34, DHX38, DHX8, DHX9, DIAPH1, DIAPH2, DICER1, DIP2A, DIP2B, DIP2C-AS1,
DIRAS2, DISP2, DISP3, DIXDC1, DKC1, DKKL1, DLAT, DLC1, DLD, DLEU1, DLG2, DLG4, DLG5, DLGAP5, DLK2, DLL3, DLL4, DLX2, DMAC2, DMAP1, DMBT1, DMC1, DMD, DMPK, DMRTA1,
DMRTA2, DMXL1, DMXL2, DNAAF10, DNAAF11, DNAAF19, DNAAF3, DNAAF8, DNAH11, DNAH12, DNAH2, DNAH5, DNAH7, DNAI1, DNAI4, DNAI7, DNAJB1, DNAJB11, DNAJB12, DNAJB2, DNAJB4, DNAJB5, DNAJB6, DNAJB9, DNAJC1,
DNAJC12, DNAJC14, DNAJC15, DNAJC16, DNAJC19, DNAJC21, DNAJC22, DNAJC24, DNAJC25, DNAJC25-GNG10, DNAJC30, DNAJC4, DNAJC7, DNAJC8, DNAJC9, DNAL4, DNASE1, DNM1L, DNM3, DNMT3A, DNMT3B, DNPEP, DNTTIP1, DOC2A, DOCK1,
DOCK10, DOCK4, DOCK6, DOCK7, DOCK8, DONSON, DPCD, DPF1, DPF2, DPF3, DPH1, DPH2, DPH7, DPM3, DPP10, DPP3, DPP4, DPP6, DPP8, DPP9, DPY19L1, DPY19L2, DPY19L4, DPYD, DPYSL4,
DPYSL5, DRAM1, DRAM2, DRAP1, DRAXIN, DRC10, DRC11, DRC12, DRC3, DRC4, DRC9, DRD2, DRG1, DRG2, DROSHA, DSC2, DSC3, DSCAML1, DSCR4, DSCR8, DSE, DSP, DST, DSTN, DSTYK,
DTD1, DTHD1, DTL, DTNB, DTWD1, DTWD2, DTX3, DTX4, DUOX1, DUOX2, DUS1L, DUSP10, DUSP11, DUSP12, DUSP13B, DUSP16, DUSP2, DUSP22, DUSP23, DUSP28, DUSP4, DUSP6, DUSP8, DUT, DXO,
DYDC1, DYM, DYNC2H1, DYNC2I1, DYNLL1, DYNLRB1, DYNLT2, DYNLT3, DYNLT4, DYNLT5, DYRK1B, DYRK2, DYRK4, DZANK1, DZIP1L, DZIP3, E2F4, E2F8, E4F1, EAF2, EARS2, EBF1, ECE2, ECHDC2, ECM1,
ECRG4, ECSIT, ECT2, EDA, EDAR, EDARADD, EDEM2, EDEM3, EDF1, EDIL3, EDNRB, EDRF1, EED, EEF1A1, EEF1AKMT1, EEF1AKMT2, EEF1AKMT3, EEF1AKMT4, EEF1AKMT4-ECE2, EEF1D, EEF1E1, EEF1E1-BLOC1S5, EEF1G, EEF2KMT, EEIG1,
EEIG2, EEPD1, EFCAB13, EFCAB14, EFCAB5, EFCAB7, EFHC1, EFHD1, EFL1, EFNA1, EFNA3, EFNA5, EFR3A, EFTUD2, EGF, EGFLAM, EGFR, EGLN1, EGLN2, EGLN3, EGR2, EHBP1, EHBP1L1, EHD3, EHD4,
EHF, EHMT1, EI24, EID1, EID2B, EID3, EIF1, EIF1AD, EIF1AX, EIF1B, EIF2AK2, EIF2AK3, EIF2AK4, EIF2B1, EIF2B2, EIF2B3, EIF2B4, EIF2B5, EIF2D, EIF2S1, EIF3A, EIF3B, EIF3D, EIF3F, EIF3H,
EIF3M, EIF4A1, EIF4A2, EIF4A3, EIF4B, EIF4E1B, EIF4EBP1, EIF4ENIF1, EIF4G1, EIF4G2, EIF4G3, EIF4H, EIF5, EIF5A, EIF5B, EIPR1, ELAC1, ELAC2, ELAPOR1, ELAVL2, ELAVL4, ELF1, ELF2, ELF3, ELK1,
ELK4, ELL, ELL2, ELMO1, ELMO2, ELMOD1, ELMOD2, ELOC, ELOVL3, ELOVL5, ELP1, ELP2, ELP3, ELP4, ELP6, EMC1, EMC10, EMC2, EMC3, EMC6, EMC8, EMC9, EMG1, EML2, EML3,
EML6, EMP1, EMSY, EMX2, EN1, ENAH, ENC1, ENHO, ENKUR, ENO1, ENO4, ENPP2, ENPP3, ENSA, ENTPD7, ENTREP2, ENY2, EP400, EPAS1, EPB41, EPB41L2, EPB41L3, EPB41L4A, EPB41L4B, EPC1,
EPC2, EPCAM, EPCIP, EPG5, EPHA1, EPHA2, EPHA3, EPHA4, EPHA5, EPHA6, EPHA7, EPHB3, EPHB4, EPHX1, EPM2AIP1, EPOR, EPRS1, EPS15, EPS8, EPSTI1, ERAP1, ERBB3, ERBIN, ERC1, ERCC1,
ERCC5, ERCC6, ERF, ERFE, ERG, ERGIC1, ERGIC2, ERICH5, ERLIN1, ERLIN2, ERLN, ERMARD, ERN2, ERP29, ERP44, ERRFI1, ESAM, ESCO1, ESD, ESR2, ESRP1, ESRP2, ESRRA, ESRRG, ESS2,
ESYT1, ETFBKMT, ETFDH, ETFRF1, ETHE1, ETNK2, ETS1, ETV1, ETV3, ETV4, ETV5, ETV6, EVA1B, EVI5, EVI5L, EVL, EVX1, EWSR1, EXD2, EXD3, EXO1, EXOC1L, EXOC2, EXOC3L4, EXOC4,
EXOC6, EXOC7, EXOC8, EXOSC1, EXOSC10, EXOSC3, EXOSC4, EXOSC6, EXOSC8, EXPH5, EXT1, EXT2, EXTL2, EXTL3, EYA1, EYA2, EYA4, EZR, F10, F11, F11R, F7, FAABTP, FAAH, FAAP100,
FABP5, FADD, FADS1, FADS2, FAF1, FAF2, FAH, FAHD2A, FAM107B, FAM111A, FAM111B, FAM114A1, FAM114A2, FAM117A, FAM117B, FAM120AOS, FAM131B, FAM133A, FAM133B, FAM135B, FAM13A, FAM13C, FAM149B1, FAM151A, FAM161A,
FAM162A, FAM168A, FAM171A2, FAM171B, FAM174C, FAM177B, FAM181A, FAM181B, FAM185A, FAM187A, FAM193A, FAM193B, FAM204A, FAM20B, FAM216A, FAM221B, FAM222B, FAM227A, FAM227B, FAM228B, FAM229B, FAM241B, FAM24B, FAM3B, FAM3C,
FAM43B, FAM47E, FAM53B, FAM53C, FAM76A, FAM78B, FAM81A, FAM86B1, FAM86C1P, FAM89B, FAM9B, FANCC, FANCD2, FANCG, FANCM, FANK1, FAR1, FARP1, FARSA, FAS, FASN, FASTK, FASTKD4, FASTKD5, FAXC,
FBH1, FBLIM1, FBLN1, FBN1, FBN3, FBRS, FBXL17, FBXL19, FBXL2, FBXL5, FBXL9P, FBXO16, FBXO2, FBXO21, FBXO22, FBXO24, FBXO28, FBXO30, FBXO31, FBXO33, FBXO36, FBXO4, FBXO44, FBXO46, FBXO7,
FBXO9, FBXW11, FBXW5, FBXW7, FBXW8, FCGRT, FCHSD2, FCRL2, FCRL6, FCSK, FDFT1, FDPS, FDX1, FDXACB1, FDXR, FECH, FEM1A, FEM1B, FEM1C, FEN1, FER, FER1L5, FERMT1, FERRY3, FEZ1,
FEZ2, FGA, FGD4, FGD6, FGF12, FGF3, FGF5, FGF9, FGFR1, FGFR2, FGFR3, FGFR4, FGFRL1, FGGY, FGR, FH, FHAD1, FHIP1B, FHIT, FHL2, FIBP, FICD, FIG4, FIGN, FIGNL1,
FILIP1L, FITM1, FIZ1, FJX1, FKBP15, FKBP2, FKBP3, FKBP5, FKBP6, FKBP7, FLAD1, FLCN, FLII, FLNA, FLOT2, FLVCR1, FLVCR2, FLYWCH2, FMC1, FMNL3, FMO4, FMOD, FN1, FN3KRP, FNBP1L,
FNBP4, FNDC1, FNDC3A, FNDC3B, FNDC4, FNDC5, FNIP2, FNTB, FOLR3, FOS, FOSL2, FOXA1, FOXA2, FOXA3, FOXJ1, FOXJ2, FOXJ3, FOXK1, FOXL1, FOXM1, FOXN2, FOXN3, FOXO1, FOXO6, FOXP1,
FOXRED1, FOXRED2, FPGS, FPGT, FRA10AC1, FRAT1, FREM1, FREM3, FRK, FRMD4B, FRMD6, FRS2, FRS3, FRYL, FSAF1, FSCN1, FSD1L, FSTL1, FSTL3, FTCDNL1, FTO, FTSJ3, FUBP1, FUCA1, FURIN,
FUT8, FUZ, FXN, FXR1, FXR2, FXYD2, FXYD5, FXYD6, FYB2, FYCO1, FYRD1, FZD1, FZD4, FZD5, FZD8, G0S2, G2E3, G3BP1, G3BP2, G6PC3, GAB1, GAB2, GABARAP, GABARAPL1, GABARAPL2,
GABBR1, GABPA, GABPB2, GABRA1, GABRA5, GAD1, GAD2, GADD45A, GAL3ST4, GALE, GALK2, GALM, GALNT1, GALNT10, GALNT11, GALNT15, GALNT16, GALNT3, GALNT4, GALNT6, GALNT7, GALNTL6, GALT, GANAB, GAP43,
GAPDH, GAREM2, GARIN5A, GARNL3, GARS1, GAS2, GAS2L1, GAS2L3, GAS7, GASK1B, GATA2, GATA3, GATA4, GATA6, GATAD2B, GATB, GATC, GATM, GBA1, GBF1, GBP3, GBX1, GCFC2, GCG, GCK,
GCLC, GCLM, GCNT1, GCNT2, GCNT3, GDA, GDAP1, GDAP1L1, GDAP2, GDE1, GDF11, GDF15, GDF6, GDI2, GDPGP1, GEMIN4, GEMIN7, GEN1, GET1, GET3, GET4, GFAP, GFER, GFI1, GFI1B,
GFM1, GFOD2, GFRA1, GFRA2, GGA1, GGN, GGNBP2, GGPS1, GGT7, GHITM, GHRH, GHRL, GID4, GIN1, GINS2, GINS3, GIPC2, GIPR, GJB1, GJD2, GJD4, GLB1L2, GLCCI1, GLG1, GLI1,
GLI2, GLI3, GLIPR1L1, GLIPR1L2, GLIS3, GLRA1, GLRA3, GLRX2, GLRX3, GLRX5, GLS2, GLUD2, GLUL, GLYATL1, GLYATL2, GLYR1, GMDS, GMEB1, GMFB, GMNC, GMPPA, GNA12, GNA14, GNAI2, GNAI3,
GNAL, GNAS, GNAT1, GNAT2, GNAZ, GNB1L, GNB2, GNB4, GNE, GNG2, GNG5, GNL2, GNL3, GNPAT, GNPNAT1, GNPTAB, GNRH2, GNS, GOLGA2, GOLGA3, GOLGA7, GOLGA7B, GOLGA8B, GOLGB1, GOLM1,
GOLM2, GOLPH3, GOLPH3L, GOLT1A, GOLT1B, GON4L, GON7, GORAB, GOSR1, GOSR2, GOT1, GP2, GPALPP1, GPANK1, GPAT4, GPATCH2, GPATCH3, GPATCH4, GPBAR1, GPBP1L1, GPC1, GPCPD1, GPD1, GPD1L, GPHN,
GPHRB, GPI, GPKOW, GPM6A, GPN3, GPR137, GPR137B, GPR137C, GPR146, GPR149, GPR153, GPR157, GPR158, GPR160, GPR176, GPR180, GPR183, GPR19, GPR37, GPR39, GPR52, GPR63, GPRC5A, GPRC5C, GPSM2,
GPX7, GRAMD1B, GRAMD2B, GRAP2, GRB14, GRB2, GRB7, GREB1L, GREP1, GRHL1, GRHL2, GRHL3, GRIA2, GRID2, GRIK3, GRIK4, GRIN2A, GRIP1, GRK2, GRK3, GRK5, GRK6, GRM3, GRM8, GRN,
GRPEL1, GRWD1, GSC, GSDMD, GSDME, GSE1, GSG1, GSK3A, GSK3B, GSN, GSPT1, GSTCD, GSTK1, GSTO1, GSTP1, GSTZ1, GTF2A1, GTF2A2, GTF2B, GTF2E1, GTF2E2, GTF2F2, GTF2H1, GTF2H3, GTF2H4,
GTF2H5, GTF3A, GTF3C3, GTPBP2, GTPBP3, GUCD1, GUCY1A1, GUCY1A2, GUK1, GULP1, GVQW3, GYG1, H1-10, H2AC12, H2AC20, H2AC21, H2AC25, H2AC4, H2AC6, H2AC7, H2AJ, H2AX, H2BC12, H2BC21, H2BC26,
H2BC4, H2BC9, H3-3A, H3C1, H4C1, HABP2, HABP4, HACL2, HAPSTR1, HAT1, HAUS5, HAVCR1, HAVCR2, HAX1, HBP1, HCFC1, HCFC2, HDAC1, HDAC11, HDAC2, HDAC4, HDAC5, HDAC8, HDAC9, HDDC3,
HDGF, HDGFL2, HDGFL3, HDHD2, HDLBP, HEATR1, HEBP1, HEBP2, HECTD2, HECTD3, HECW1, HEG1, HELB, HELLS, HELQ, HELZ, HELZ2, HENMT1, HEPACAM2, HERPUD1, HES5, HES6, HEXD, HEXIM1, HEXIM2,
HEY1, HFM1, HGH1, HGS, HGSNAT, HHAT, HHEX, HHIP, HIBADH, HIF1A, HIF1AN, HIKESHI, HILPDA, HINFP, HINT2, HINT3, HIP1, HIP1R, HIPK2, HIRA, HIRIP3, HIVEP1, HIVEP2, HJURP, HJV,
HK1, HK2, HLCS, HM13, HMBOX1, HMBS, HMCN2, HMG20A, HMG20B, HMGA1, HMGB1, HMGB2, HMGB3, HMGCR, HMGXB3, HMGXB4, HMOX1, HMX1, HNF1A, HNF1B, HNF4A, HNRNPA0, HNRNPA1, HNRNPC, HNRNPD,
HNRNPH1, HNRNPK, HNRNPL, HNRNPLL, HNRNPR, HNRNPU, HNRNPUL1, HNRNPUL2, HNRNPUL2-BSCL2, HOMER2, HOOK1, HORMAD2, HOXA1, HOXA2, HOXA3, HOXA4, HOXA5, HOXA6, HOXB2, HOXB9, HOXC9, HOXD8, HP1BP3, HPN, HPS1,
HPS5, HPX, HRAS, HRK, HRNR, HROB, HS1BP3, HS2ST1, HS6ST1, HSD11B1L, HSD17B1, HSD17B12, HSD17B2, HSD17B6, HSDL1, HSP90AB1, HSP90B1, HSPA14, HSPA1A, HSPA1B, HSPA1L, HSPA6, HSPA8, HSPA9, HSPB1,
HSPB6, HSPB7, HSPB8, HSPD1, HSPE1, HSPE1-MOB4, HSPH1, HTD2, HTR1A, HTR3A, HTR5A, HTR7, HTRA3, HTT, HUNK, HYCC1, HYCC2, HYI, HYOU1, IAPP, IBA57, IBTK, ICA1L, ICE1, ICE2,
ID1, ID2, ID3, IDE, IDH1, IDH2, IDH3A, IER3, IER5, IER5L, IFI16, IFI27L2, IFI6, IFIT1, IFIT2, IFIT3, IFIT5, IFITM3, IFNAR1, IFNAR2, IFNLR1, IFRD1, IFT122, IFT140, IFT20,
IFT25, IFT27, IFT46, IFT56, IFT57, IFT70A, IFT74, IFT80, IFT88, IFTAP, IGDCC4, IGF1R, IGF2, IGF2BP1, IGF2BP3, IGFBP2, IGFBP6, IGFL2, IGFL4, IGFLR1, IGHMBP2, IGLV1-44, IGLV1-47, IGLV2-33, IGLV3-19,
IGLV3-32, IGLV9-49, IGSF11, IGSF3, IGSF9B, IKBKB, IKZF4, IKZF5, IL11RA, IL17RD, IL19, IL1RAPL1, IL23A, IL24, IL4I1, IL4R, IL5RA, IL6R, IL7, ILF2, ILF3, ILK, ILRUN, IMMP1L, IMMP2L,
IMMT, IMP3, IMP4, IMPA1, IMPACT, IMPDH1, INAFM1, INCENP, ING1, ING2, ING3, ING4, ING5, INHBE, INIP, INKA2, INO80, INO80B, INO80B-WBP1, INO80C, INO80E, INPP4B, INPP5A, INPP5B, INPP5F,
INPP5K, INPPL1, INS, INS-IGF2, INSIG2, INSR, INSYN1, INTS1, INTS10, INTS12, INTS13, INTS14, INTS15, INTS4, INTS5, INTS6, INTS7, INTS9, INTU, IP6K2, IPMK, IPO11, IPO13, IPO4, IPO5,
IPO7, IPO8, IQCB1, IQCC, IQCK, IQCN, IQGAP1, IQGAP2, IRAK1BP1, IRAK3, IRAK4, IREB2, IRF2BP2, IRF4, IRF7, IRF8, IRGQ, IRS1, IRS2, IRX4, ISCA1, ISCA2, ISCU, ISLR2, ISM1,
ISOC1, ISOC2, IST1, ISX, ISY1, ITCH, ITFG2, ITGA10, ITGA11, ITGA3, ITGA5, ITGA6, ITGA7, ITGAE, ITGB1, ITGB1BP1, ITGB3BP, ITGB4, ITGB5, ITGB8, ITIH5, ITK, ITM2C, ITPKA, ITPR1,
ITPR2, ITPRID1, ITPRIP, ITSN1, IVD, IVNS1ABP, IWS1, JADE1, JADE2, JAG1, JAKMIP1, JARID2, JCAD, JKAMP, JMJD1C, JMJD4, JMJD6, JOSD1, JTB, JUN, JUP, KANK1, KANSL1L, KANSL2, KANSL3,
KANTR, KASH5, KAT2B, KAT5, KAT6A, KAT6B, KAT7, KATNB1, KATNBL1, KATNIP, KAZALD1, KBTBD2, KBTBD3, KBTBD4, KBTBD6, KBTBD7, KCMF1, KCNAB1, KCNB1, KCNB2, KCNC1, KCNC3, KCNC4, KCND1, KCND2,
KCNF1, KCNG1, KCNH1, KCNH2, KCNH6, KCNIP2, KCNIP4, KCNJ11, KCNJ13, KCNJ16, KCNJ2, KCNJ3, KCNK12, KCNK2, KCNN2, KCNN3, KCNT2, KCTD1, KCTD10, KCTD11, KCTD16, KCTD19, KCTD2, KCTD3, KCTD4,
KCTD5, KCTD8, KCTD9, KDELR1, KDELR3, KDF1, KDM1A, KDM2A, KDM2B, KDM3A, KDM3B, KDM4A, KDM4B, KDM4D, KDM5A, KDM5B, KDM5C, KDM5D, KDM7A, KDM8, KDSR, KEAP1, KHDC1, KHDC4, KHDRBS1,
KHDRBS2, KHSRP, KIAA0232, KIAA0319, KIAA0319L, KIAA0513, KIAA0586, KIAA0825, KIAA1143, KIAA1217, KIAA1549, KIAA1614, KIAA1958, KIAA2012, KIAA2013, KIDINS220, KIF11, KIF13A, KIF14, KIF15, KIF17, KIF18A, KIF1A, KIF1B, KIF20B,
KIF21A, KIF21B, KIF22, KIF26A, KIF26B, KIF2A, KIF2C, KIF3A, KIF3B, KIF6, KIF9, KIFBP, KIFC3, KIN, KLC4, KLF11, KLF5, KLF6, KLF7, KLHDC3, KLHDC7A, KLHDC8B, KLHDC9, KLHL1, KLHL11,
KLHL18, KLHL2, KLHL20, KLHL21, KLHL22, KLHL25, KLHL27, KLHL28, KLHL36, KLHL42, KLHL7, KLK10, KLK11, KLK13, KLLN, KLRG1, KMO, KMT2A, KMT2D, KMT2E, KMT5A, KMT5B, KMT5C, KNOP1, KNTC1,
KPNA3, KPNA5, KPNA6, KRABD3, KRABD5, KRAS, KRI1, KRIT1, KRR1, KRT19, KRT4, KRT5, KRT7, KRT8, KRT80, KRT86, KRTAP10-10, KRTAP3-1, KRTCAP2, KSR1, KSR2, KTI12, KY, KYAT1, KYAT3,
L2HGDH, L3HYPDH, LACTB, LAMA2, LAMB1, LAMB2, LAMB3, LAMB4, LAMC1, LAMC2, LAMP1, LAMTOR1, LAMTOR2, LAMTOR3, LANCL2, LAPTM4B, LARP1, LARP4, LARP7, LARS1, LAS1L, LBX2, LCA5, LCA5L, LCK,
LCLAT1, LCMT1, LCN10, LCN15, LCOR, LCP1, LCTL, LDB1, LDHA, LDHAL6B, LDHB, LDLR, LEAP2, LEMD1, LEMD2, LEMD3, LENEP, LETM2, LETMD1, LFNG, LGALS14, LGALS3, LGALS9, LGI1, LGI2,
LGR4, LGR5, LHFPL2, LHX4, LIAS, LIFR, LIG1, LIG3, LILRA4, LIMA1, LIMCH1, LIMD2, LIMK1, LIN28A, LIN28B, LIN52, LIN7C, LIN9, LINS1, LIPA, LIPE, LIPG, LIPT2, LIX1, LIX1L,
LLGL2, LLPH, LMAN1, LMBR1L, LMBRD1, LMBRD2, LMF1, LMF2, LMNA, LMNB1, LMNTD1, LMO1, LMO2, LMO3, LMOD1, LMTK2, LMX1B, LNPEP, LNX1, LOC100505841, LONP1, LONP2, LONRF1, LOXL4, LPAR1,
LPAR6, LPCAT2, LPCAT3, LPIN1, LPP, LPXN, LRAT, LRATD1, LRATD2, LRBA, LRCH1, LRCH3, LRCH4, LRFN5, LRIF1, LRIG1, LRIG2, LRIG3, LRMDA, LRP1, LRP12, LRP1B, LRP2, LRP3, LRP4,
LRP6, LRP8, LRR1, LRRC14, LRRC17, LRRC23, LRRC27, LRRC28, LRRC3, LRRC36, LRRC37A3, LRRC37B, LRRC39, LRRC3B, LRRC4, LRRC40, LRRC41, LRRC42, LRRC45, LRRC47, LRRC49, LRRC4B, LRRC4C, LRRC52, LRRC59,
LRRC61, LRRC63, LRRC7, LRRC8A, LRRC8C, LRRFIP1, LRRIQ1, LRRIQ3, LRRTM3, LRRTM4, LSG1, LSM1, LSM10, LSM14A, LSM5, LSM6, LTA4H, LTAP1, LTBP1, LTBP4, LUC7L, LUC7L2, LUZP1, LYN, LYPD1,
LYPD5, LYPD6, LYPD6B, LYPLAL1, LYRM1, LYRM7, LYRM9, LYSMD1, LYSMD2, LYSMD3, LYST, LYZL4, LZIC, LZTS3, M6PR, MAB21L4, MACF1, MACO1, MACROH2A1, MACROH2A2, MAD1L1, MAD2L1BP, MAD2L2, MADD, MAEA,
MAF1, MAFA, MAFB, MAFG, MAGEF1, MAGI1, MAGI2, MAGI3, MAGIX, MAGOHB, MAIP1, MAK16, MALRD1, MAMDC2, MAML2, MAML3, MAN1C1, MAN2A1, MANBAL, MAP10, MAP1A, MAP1LC3B, MAP1LC3B2, MAP2, MAP3K11,
MAP3K12, MAP3K13, MAP3K14, MAP3K20, MAP3K3, MAP3K4, MAP3K5, MAP3K7CL, MAP3K8, MAP3K9, MAP4K1, MAP4K2, MAP4K3, MAP4K5, MAP6D1, MAP9, MAPDA, MAPK1, MAPK10, MAPK14, MAPK8, MAPK8IP1, MAPK9, MAPKAP1, MAPKAPK2,
MAPKAPK3, MAPKAPK5, MAPKBP1, MAPRE2, MARCHF10, MARCHF3, MARCHF5, MARCHF6, MARCHF7, MARCHF8, MARCHF9, MARCOL, MARF1, MARK1, MARK2, MARK4, MARS1, MARS2, MARVELD2, MASP1, MASP2, MAST1, MAST3, MAST4, MASTL,
MAT2A, MATCAP1, MATN2, MATR3, MAX, MBD1, MBD2, MBD5, MBD6, MBNL1, MBNL2, MBOAT2, MBOAT4, MBOAT7, MBP, MBTD1, MBTPS2, MC5R, MCAT, MCC, MCCC1, MCEE, MCEMP1, MCF2L, MCF2L2,
MCL1, MCM10, MCM2, MCM3, MCM3AP, MCM6, MCM7, MCM9, MCMBP, MCOLN2, MCOLN3, MCRIP2, MCRS1, MCTP2, MCTS1, MCU, MDC1, MDGA1, MDH1, MDK, MDM2, MDM4, MDN1, MDP1, ME2,
ME3, MEA1, MEAF6, MEAK7, MECOM, MECP2, MED10, MED12L, MED13, MED14, MED17, MED18, MED19, MED20, MED21, MED23, MED25, MED26, MED27, MED29, MED30, MED31, MED4, MED7, MEF2A,
MEF2B, MEF2C, MEF2D, MEGF8, MEIS1, MEIS2, MEMO1, MESD, MEST, METAP1, METAP2, METRN, METTL1, METTL13, METTL15, METTL18, METTL21C, METTL22, METTL23, METTL25, METTL26, METTL27, METTL5, METTL9, MEX3A,
MEX3C, MFAP3, MFAP4, MFGE8, MFN2, MFSD1, MFSD11, MGA, MGAM, MGAT2, MGAT3, MGAT4C, MGAT5, MGAT5B, MGLL, MGRN1, MGST1, MGST2, MGST3, MIA2, MIA3, MIB2, MICAL1, MICALL2, MICB,
MICOS10, MICOS10-NBL1, MICU1, MICU2, MID1, MIDEAS, MIEF1, MIER1, MIGA1, MIGA2, MIIP, MINDY1, MINDY3, MINDY4B, MIOS, MIPEP, MIR1915HG, MISFA, MISP3, MIX23, MIXL1, MKKS, MKLN1, MKNK1, MKRN1,
MKRN2, MKRN2OS, MKS1, MKX, MLANA, MLEC, MLF2, MLH1, MLIP, MLLT1, MLLT10, MLLT3, MLX, MLXIPL, MMACHC, MMADHC, MMP10, MMP16, MMP17, MMP2, MMP26, MMP3, MMRN2, MMUT, MN1,
MNAT1, MND1, MNT, MOAP1, MOB3B, MOB3C, MOB4, MOCS2, MON1B, MON2, MORC2, MORC3, MORC4, MORN1, MORN4, MOSMO, MOV10, MOV10L1, MPC1, MPC2, MPDZ, MPHOSPH6, MPHOSPH8, MPI, MPLKIP,
MPND, MPP2, MPP4, MPP7, MPPE1, MPPED2, MPZL1, MPZL3, MRAS, MRE11, MRFAP1, MRLN, MRPL12, MRPL16, MRPL17, MRPL18, MRPL19, MRPL2, MRPL21, MRPL28, MRPL3, MRPL38, MRPL40, MRPL42, MRPL43,
MRPL44, MRPL46, MRPL49, MRPL51, MRPL53, MRPL55, MRPL57, MRPL9, MRPS11, MRPS12, MRPS14, MRPS15, MRPS16, MRPS17, MRPS18A, MRPS18B, MRPS18C, MRPS2, MRPS21, MRPS23, MRPS24, MRPS27, MRPS31, MRPS33, MRPS35

Transcription factor: PDX1 (pancreatic and duodenal homeobox 1)
